Organism: Homo sapiens
Source: Harmonizome dataset GeneSigDB Published Gene Signatures
Set type: PubMedID
Association: gene-PubMedID associations by PubMedID of publication reporting gene signature
Measurement: association by data aggregation

Genes (24):
CASP3, CASP8, CD27, CD40, CD40LG, CD70, CFLAR, CRADD, LTA, LTB, RIPK1, SIVA1, TNF, TNFRSF10B, TNFRSF18, TNFRSF1A, TNFRSF1B, TNFRSF25, TNFRSF8, TNFSF10, TNFSF12, TNFSF4, TRADD, ZFP36

Gene set: 15896717-Table5
Study: PMID:15896717
Link: http://genesigdb.org/genesigdb/signaturedetail.jsp?signatureId=15896717-Table5
